regulation of melanin biosynthetic process
Sus scrofa, Gene Ontology annotations

Any process that alters the frequency, rate or extent of the chemical reactions and pathways resulting in the formation of melanin.

Identifier: GO:0048021
Synonyms: regulation of melanin anabolism; regulation of melanin biosynthesis; regulation of melanin formation; regulation of melanin synthesis
Parent terms: is a regulation of secondary metabolite biosynthetic process
Regulates: regulates melanin biosynthetic process
Child terms with annotated genes: negative regulation of melanin biosynthetic process (4); positive regulation of melanin biosynthetic process (6)
Aspect: biological process
Evidence codes: IBA biological aspect of ancestor; IEA electronic annotation

Genes annotated directly (2):
- CTNS (cystinosin, lysosomal cystine transporter): involved in, IEA
- MFSD12 (major facilitator superfamily domain containing 12): involved in, IBA; IEA

Further genes annotated to more specific terms (8):
- TYRP1 (tyrosinase related protein 1)
- MC1R (melanocortin 1 receptor)
- CDH3 (cadherin 3)
- RAPGEF2 (Rap guanine nucleotide exchange factor 2)
- PMEL (premelanosome protein)
- WNT5A (Wnt family member 5A)
- ASIP (agouti signaling protein)
- GIPC1 (GIPC PDZ domain containing family member 1)
